Endothelial Cell Kidney Mouse
Mus musculus, Enrichr library CellMarker 2024

Set type: marker genes of a cell type
Resource: http://bio-bigdata.hrbmu.edu.cn/CellMarker/

Genes (28):
Alas2, Cd34, Cd81, Cxcl12, Egfl7, Emcn, Eng, Esm1, Ets1, Flt1, Gbp2, Gbp4, Gbp7, Kdr, LGALS13, Lrg1, Pecam1, Plpp3, Plvap, Rbp7, Prox1, Rgcc, Sema3g, Sost, Stmn2,
Tek, Tspan8, Vcam1
